Organism: Homo sapiens
Source: GenCC gene-disease validity submissions

Genes (1):
- HGSNAT (heparan-alpha-glucosaminide N-acetyltransferase): moderate (autosomal recessive, Ambry Genetics); strong (autosomal recessive, Labcorp Genetics (formerly Invitae)) PMID:25859010 PMID:27608171; limited (autosomal recessive, G2P) PMID:25859010; strong (autosomal recessive, PanelApp Australia) PMID:17033958 PMID:19479962

Disease: retinitis pigmentosa 73
Identifier: MONDO:0014687
